Organism: Homo sapiens
Source: Harmonizome dataset GO Biological Process Annotations
Set type: biological process
Association: gene-biological process associations from curated gene annotations
Measurement: association by literature curation

Genes (272):
CLTA, SOS2, ADCY7, DUSP3, PDPK1, VAV3, LINGO1, AGO2, NGFR, PIK3CD, ARHGEF17, FGFR4, BCAR1, MAG, SOS1, SMPD2, PRKACA, RIT2, RPS6KB2, FURIN, DUSP7, UBA52, IRS1, ARHGEF11, ARHGDIA,
ARHGEF1, LCK, FGF6, ADCY5, ITPR3, SRC, APH1B, ARHGEF16, ADCY2, HRAS, PLCG1, FGFR2, RHOA, ARHGEF7, TRIO, RIT1, CASP2, KL, KITLG, PIK3R2, ECT2, PHLPP2, AP2A1, BAD, RPS27A,
FGD3, FOXO3, PHLPP1, FYN, UBC, FGF17, NCSTN, PDE1C, MAPKAPK3, PRKCE, FRS2, CASP9, BTC, SH3GL2, BCL2L11, RAF1, NFKB1, RALGDS, NRAS, RPS6KA3, ADCYAP1R1, CD86, TSC2, ITPR1, PLEKHG5,
PDGFA, RTN4R, ERBB4, NTRK1, MTOR, AGO4, FGF18, ARHGEF12, TNRC6C, CDKN1A, TRIB3, SHC1, PCSK5, ARHGEF3, FGFR3, VAV1, FGFR1, AKT1S1, RAP1A, ITGB3BP, CREB1, FGF5, MEF2A, ADCY9, FOXO4,
PRKAR1A, FGF7, GSK3A, MAPK12, PLEKHG2, OBSCN, EGF, ARHGEF2, IRS2, MAPK7, EREG, FOXO1, RPS6KA5, MEF2C, PCSK6, NGF, CASP3, MYD88, ARHGEF18, RALA, APH1A, MAP2K1, SHC3, CRK, PRKAR2B,
AKAP13, TNRC6A, ADCY1, HBEGF, MCF2L, KRAS, HAP1, ABR, ERBB3, IRAK1, PIK3CB, PDGFRB, FGF19, AKT1, PTEN, ITSN1, ARHGEF9, PDE1B, NRG2, CAMK4, CDKN1B, MAPKAP1, CD80, CRKL, ADAM17,
HDAC2, GAB1, VAV2, NTRK2, DNAL4, GRB2, NFKBIA, MAGED1, KLB, CDK1, HDAC1, NRG4, IKBKB, BRAF, PRDM4, PRKCA, ADCY3, ADCY4, NGEF, MAPK1, ADCY6, PRKCD, STAT3, NDN, MOV10,
RPS6KA1, DDIT4, FGF1, ZFYVE27, DUSP6, PRKCG, NET1, KIDINS220, ADCY8, YWHAB, ELK1, KIT, PDGFB, CD28, PDGFRA, PRKCI, CD19, MAP2K5, CHUK, MAP2K2, AATF, FGF23, MLST8, TIAM1, SQSTM1,
ARHGAP4, ITPR2, MCF2, FGF20, AGO1, AP2M1, ATF1, HDAC3, FGF16, ADORA2A, PRKAR1B, SORT1, ARHGEF6, TRAT1, MAPK8, RPS6KA2, FGF9, GSK3B, AP2A2, FGF4, UBB, RICTOR, THEM4, PDE1A, MAPKAPK2,
MDM2, TRAF6, BEX3, EGFR, PRKACB, PRKACG, FGD4, FGD2, NRG1, OMG, FGF8, FGF10, RIPK2, FGF2, RELA, MAPK3, RALB, YWHAE, MAPK14, ERBB2, GRK2, PRKAR2A, RAPGEF1, PSENEN, PSEN2,
RASGRF2, PIK3R1, RTN4, FGD1, PIK3CA, FGF22, AP2B1, TNRC6B, PPP2R5D, MAPK11, AP2S1, FGF3, RAC1, PTPN11, MAPK13, SHC2, TIAM2, NR4A1, KALRN, AGO3, DUSP4, ADCYAP1

Gene list: neurotrophin trk receptor signaling pathway
A series of molecular signals initiated by the binding of a neurotrophin to a receptor on the surface of the target cell where the receptor possesses tyrosine kinase activity, and ending with regulation of a downstream cellular process, e.g. transcription. (Gene Ontology, GO_0048011)
Link: http://amigo.geneontology.org/amigo/term/GO:0048011
